Organism: Mus musculus
Source: Enrichr library MGI Mammalian Phenotype Level 4 2024
Set type: genes associated with a phenotype
Resource: http://www.informatics.jax.org/

Genes (51):
- Adipoq (adiponectin, C1Q and collagen domain containing)
- Adrb2 (adrenergic receptor, beta 2)
- Akr1a1 (aldo-keto reductase family 1, member A1)
- Alpl (alkaline phosphatase, liver/bone/kidney)
- Ank (progressive ankylosis)
- Ano5 (anoctamin 5)
- Ano6 (anoctamin 6)
- Apoe (apolipoprotein E)
- Axin2 (axin 2)
- Calca (calcitonin/calcitonin-related polypeptide, alpha)
- Ccn3 (cellular communication network factor 3)
- Cebpb (CCAAT/enhancer binding protein beta)
- Clec2d (C-type lectin domain family 2, member d)
- Cnmd (chondromodulin)
- Col12a1 (collagen, type XII, alpha 1)
- Col1a1 (collagen, type I, alpha 1)
- Crtap (cartilage associated protein)
- Csf1 (colony stimulating factor 1 (macrophage))
- Cthrc1 (collagen triple helix repeat containing 1)
- Ctsk (cathepsin K)
- Eif2ak3 (eukaryotic translation initiation factor 2 alpha kinase 3)
- Enpp1 (ectonucleotide pyrophosphatase/phosphodiesterase 1)
- Ezh2 (enhancer of zeste 2 polycomb repressive complex 2 subunit)
- Fgfr2 (fibroblast growth factor receptor 2)
- Fgfr3 (fibroblast growth factor receptor 3)
- Gc (vitamin D binding protein)
- Gja1 (gap junction protein, alpha 1)
- Gsk3b (glycogen synthase kinase 3 beta)
- Hivep3 (human immunodeficiency virus type I enhancer binding protein 3)
- Ifitm5 (interferon induced transmembrane protein 5)
- Il6st (interleukin 6 signal transducer)
- Irs1 (insulin receptor substrate 1)
- Khdrbs1 (KH domain containing, RNA binding, signal transduction associated 1)
- Kitl (kit ligand)
- Kl (klotho)
- Lrp5 (low density lipoprotein receptor-related protein 5)
- Mgp (matrix Gla protein)
- Naa10 (N(alpha)-acetyltransferase 10, NatA catalytic subunit)
- Nos3 (nitric oxide synthase 3, endothelial cell)
- Nr3c1 (nuclear receptor subfamily 3, group C, member 1)
- Pth1r (parathyroid hormone 1 receptor)
- Rps6ka3 (ribosomal protein S6 kinase A3)
- Spp1 (secreted phosphoprotein 1)
- Siglec15 (sialic acid binding Ig-like lectin 15)
- Smurf1 (SMAD specific E3 ubiquitin protein ligase 1)
- Sost (sclerostin)
- Sostdc1 (sclerostin domain containing 1)
- Sqstm1 (sequestosome 1)
- Tmco1 (transmembrane and coiled-coil domains 1)
- Tmem53 (transmembrane protein 53)
- Tnfsf11 (tumor necrosis factor (ligand) superfamily, member 11)

Gene list: Abnormal Osteoblast Physiology MP:0005006
